early phagosome
Homo sapiens, Harmonizome dataset GO Cellular Component Annotations 2025

A membrane-bounded intracellular vesicle as initially formed upon the ingestion of particulate material by phagocytosis. (Gene Ontology, GO_0032009)

Link: http://amigo.geneontology.org/amigo/term/GO:0032009
Set type: cellular component
Association: gene-cellular component associations from curated gene annotations
Measurement: association by literature curation

Genes (13):
MTMR4, SYT7, RAB31, SYT12, UNC93B1, SNX3, RAB5A, APPL1, TLR9, APPL2, TLR7, SYK, PLA2G5
